Organism: Homo sapiens
Source: miEAA, GO Annotations indirect mature

microRNAs (45):
- hsa-miR-1-3p
- hsa-miR-1238-5p
- hsa-miR-1292-5p
- hsa-miR-134-5p
- hsa-miR-145-5p
- hsa-miR-148b-3p
- hsa-miR-181b-2-3p
- hsa-miR-181b-3p
- hsa-miR-204-5p
- hsa-miR-206
- hsa-miR-26b-5p
- hsa-miR-3118
- hsa-miR-3127-3p
- hsa-miR-3164
- hsa-miR-3200-5p
- hsa-miR-328-5p
- hsa-miR-3667-3p
- hsa-miR-4420
- hsa-miR-4471
- hsa-miR-4481
- hsa-miR-4682
- hsa-miR-4687-3p
- hsa-miR-4691-5p
- hsa-miR-4745-5p
- hsa-miR-4758-5p
- hsa-miR-486-3p
- hsa-miR-5193
- hsa-miR-6128
- hsa-miR-613
- hsa-miR-637
- hsa-miR-653-3p
- hsa-miR-660-3p
- hsa-miR-6721-5p
- hsa-miR-6749-3p
- hsa-miR-6756-3p
- hsa-miR-6792-3p
- hsa-miR-6795-5p
- hsa-miR-6820-3p
- hsa-miR-6828-5p
- hsa-miR-6885-5p
- hsa-miR-6887-5p
- hsa-miR-7109-5p
- hsa-miR-7974
- hsa-miR-8059
- hsa-miR-873-5p

microRNA set: alkaline phosphatase activity (GO:0004035)
